Organism: Danio rerio
Source: Alliance of Genome Resources disease annotations
Evidence codes: IEA electronic annotation

Associated genes (1):
- gldn (gliomedin): implicated via orthology, IEA based on GLDN (Hsa)

Disease: lethal congenital contracture syndrome 11
A lethal congenital contracture syndrome characterized by multiple flexion and extension joint contractures resulting from reduced or absent fetal movements that has material basis in homozygous or compound heterozygous mutation in the GLDN gene on chromosome 15q21.
Identifier: DOID:0061267
Synonyms: LCCS11; lethal congenital contracture arthrogryposis-11
Parent terms: is a lethal congenital contracture syndrome
